chloride transmembrane transporter activity
Macaca mulatta, Gene Ontology annotations

Enables the transfer of chloride ions from one side of a membrane to the other.

Identifier: GO:0015108
Synonyms: chloride ion transmembrane transporter activity
Parent terms: is a monoatomic anion transmembrane transporter activity
Child terms with annotated genes: chloride channel activity (70); chloride:monoatomic cation symporter activity (21); chloride:proton antiporter activity (2); chloride:bicarbonate antiporter activity (15); sulfate:chloride antiporter activity (1)
Aspect: molecular function
Evidence codes: IBA biological aspect of ancestor; IEA electronic annotation; ISS sequence or structural similarity

Genes annotated directly (2):
- SLC26A10 (solute carrier family 26 member 10): enables, IBA
- CFTR (CF transmembrane conductance regulator): enables, IEA; ISS

Genes annotated directly: enables, IEA (20):
SLC12A5, SLC26A4, SLC25A27, CLCN7, UCP2, SLC4A1, SLC18B1, CLCN5, CLCN6, SLC25A14, CLCNKB, CLCN1, LOC703259, CLCN2, SLC26A1, SLC4A8, CLCN4, SLC26A3, SLC1A1, CLCN3

Further genes annotated to more specific terms (86):
SLC18A1, CLCC1, SLC26A7, SLC26A6, GABRA2, GABRG2, SLC6A6, TTYH1, GABRB1, SLC12A4, BEST1, ANO7, AQP6, CHGB, SLC1A4, GABRE, ANO1, SLC12A7, GABRB3, GLRA1, GABRA3, TTYH3, SLC12A2, SLC6A13, GABRR2,
SLC26A11, SLC12A9, SLC26A9, TMC4, ANO3, CLIC2, GABRA5, CLCA4, BEST3, GABRP, SLC12A3, SLC6A2, GLRA2, SLC6A3, SLC26A5, SLC12A8, GLRA3, SLC4A9, SLC17A7, CLIC4, CLCA2, BSND, SLC6A8, CLCA1, ANO10,
GABRA1, CLIC6, SLC6A18, GABRQ, VWF, SLC6A11, CLIC3, OCA2, LOC715292, ANO6, ANO5, SLC4A2, GABRR3, ANO4, GLRB, CLIC1, GABRD, MFSD8, GABRR1, SLC12A6, SLC6A4, ANO8, SLC26A8, GABRB2, LOC100425888,
SLC12A1, PACC1, GLRA4, SLC26A2, BEST4, BEST2, SLC18A2, TTYH2, SLC6A12, SLC4A10, SLC6A1
